Immunoglobulin
Homo sapiens, Harmonizome dataset InterPro Predicted Protein Domain Annotations

Link: https://www.ebi.ac.uk/interpro/entry/IPR013151
Set type: protein domain
Association: protein-protein domain associations by sequence similarity to domain signatures
Measurement: association by computational motif search

Genes (36):
CD200, CD22, CD33, CEACAM1, CSF1R, FCGR1A, FCMR, FGFR3, FLT3, IL1R2, KIR2DL1, KIR2DS1, KIR2DS2, KIR2DS3, KIR2DS4, KIR3DL1, KIR3DL3, KIR3DS1, KIT, MCAM, NECTIN4, NTRK3, PDGFRB, PTPRM, PVR,
SCN1B, SDK2, SEMA3E, SEMA4D, SIGLEC11, SIGLEC14, SIGLEC5, SIGLEC6, SIGLEC8, THY1, VCAM1
